# transmembrane receptor protein tyrosine kinase activity

Organism: Mus musculus
Source: miEAA, miRPathDB GO Molecular function mature

microRNAs (5):
mmu-miR-151-3p, mmu-miR-1a-3p, mmu-miR-206-3p, mmu-miR-378b, mmu-miR-463-3p
